GO term: ADP-ribose diphosphatase activity
Species: Bos taurus
Database: Gene Ontology annotations
Description: Catalysis of the reaction: ADP-ribose + H2O = AMP + D-ribose 5-phosphate.
Identifier: GO:0047631
Synonyms: adenosine diphosphoribose pyrophosphatase activity; ADPR-PPase activity
Parent terms: is a pyrophosphatase activity
Aspect: molecular function
Evidence codes: IBA biological aspect of ancestor; IEA electronic annotation; ISS sequence or structural similarity

Genes annotated directly (4):
- NUDT9 (nudix hydrolase 9): enables, IEA
- NUDT14 (nudix hydrolase 14): enables, IEA; ISS
- NUDT5 (nudix hydrolase 5): enables, IEA
- ADPRM (ADP-ribose/CDP-alcohol diphosphatase, manganese dependent): enables, ISS; IBA; IEA
